cholesterol binding (GO:0015485)
Rattus norvegicus, miEAA, GO Annotations indirect mature

microRNAs (1):
- rno-miR-423-3p
